SAGA-type complex
Bos taurus, Gene Ontology annotations

A histone acetyltransferase complex that acetylates nucleosomal histones H2B, H3, or H4 and is required for the expression of a subset of Pol II-transcribed genes. This complex includes the acetyltransferases GCN5/KAT2A or PCAF/KAT2B, several proteins of the ADA, SGF and SPT families, and several TBP-associate proteins (TAFs).

Identifier: GO:0070461
Synonyms: SAGA family complex
Parent terms: is a histone acetyltransferase complex
Child terms with annotated genes: SAGA complex (19); transcription factor TFTC complex (8); SLIK (SAGA-like) complex (2); ATAC complex (11)
Aspect: cellular component
Evidence codes: IBA biological aspect of ancestor; IEA electronic annotation

Genes annotated directly (3):
- G3MYD1: part of, IBA; IEA
- TADA2A (transcriptional adaptor 2A): part of, IBA; IEA
- TADA2B (transcriptional adaptor 2B): part of, IBA; IEA

Genes annotated directly: part of, IEA (4):
ATXN7L3, ENY2, SUPT20H, TADA1

Further genes annotated to more specific terms (25):
- TADA3 (transcriptional adaptor 3)
- SUPT3H (SPT3 homolog, SAGA and STAGA complex component)
- LOC784572 (transcription factor SPT20 homolog)
- POLE4 (DNA polymerase epsilon 4, accessory subunit)
- KAT2A (lysine acetyltransferase 2A)
- TAF6L (TATA-box binding protein associated factor 6 like)
- E1BJ71
- SGF29 (SAGA complex associated factor 29)
- TAF5L (TATA-box binding protein associated factor 5 like)
- KAT14 (lysine acetyltransferase 14)
- TAF5 (TATA-box binding protein associated factor 5)
- KAT2B (lysine acetyltransferase 2B)
- MBIP (MAP3K12 binding inhibitory protein 1)
- TAF4 (TATA-box binding protein associated factor 4)
- TAF9 (TATA-box binding protein associated factor 9)
- SUPT7L (SPT7 like, STAGA complex subunit gamma)
- LOC101906592 (transcription initiation factor TFIID subunit 12-like)
- YEATS2 (YEATS domain containing 2)
- TAF7 (TATA-box binding protein associated factor 7)
- DR1 (down-regulator of transcription 1)
- USP22 (ubiquitin specific peptidase 22)
- E1BNS4
- TAF12 (TATA-box binding protein associated factor 12)
- TAF6 (TATA-box binding protein associated factor 6)
- POLE3 (DNA polymerase epsilon 3, accessory subunit)
